Curated Gene Ontology annotations of one organism
Evidence codes: EXP inferred from experiment

extracellular region (cellular component, GO:0005576)
- P0DV01 (Beta-scoliidine): located in, EXP PMID:34194483

Organism: Scolia decorata ventralis
